Structure: EW1 neuron
Species: Drosophila melanogaster
Database: Alliance of Genome Resources curated wild-type expression
Description: Serotonergic interneuron of embryonic/larval abdominal segments A1-A7. The axon bifurcates into two thick branches as it enters dorsally into the contralateral neuropil. These two primary branches initially diverge in opposite directions and grow along the medial two-thirds of the neuropil, forming a circular pattern, with the branches meeting at the dorsal end of the neuropil. These neurons also extend an ipsilateral neurite, that seems to fasciculate with the respective neurite of the serotonergic abdominal lateral neuron and follow a similar pathway, projecting anteriorly to form the majority of its branches in the next anterior segment. In the A7 abdominal segment, this neuron has a single primary neurite that extends centrally and forms extensive varicosities. It is born from the first-born ganglion mother cell of the 7-3 lineage (GMC 7-3a).
Identifier: FBbt:00001583
Synonyms: larval serotonergic abdominal medial neuron
Parent terms: is a larval EW neuron; is a larval serotonergic abdominal neuron

Genes expressed here (6):
- en (engrailed): (embryonic stage 17, immunohistochemistry) PMID:9425141
- ple (pale): (embryonic stage 17, immunohistochemistry) PMID:9425141
- Ddc (Dopa decarboxylase): (embryonic stage 17, immunohistochemistry) PMID:12874131
- eg (eagle): (embryonic stage 15, in situ reporter) PMID:12874131; (embryonic stage 15, in situ reporter) PMID:9216994; 6 more
- Kr (Kruppel): (embryonic stage 17, immunohistochemistry) PMID:15593370
- hb (hunchback): (embryonic stage 15, immunohistochemistry) PMID:12874131; (embryonic stage 17, immunohistochemistry) PMID:15593370; 2 more
